# G2/M transition of mitotic cell cycle

Organism: Schizosaccharomyces pombe
Source: Gene Ontology annotations
Aspect: biological process
Evidence codes: EXP inferred from experiment; IBA biological aspect of ancestor; IMP mutant phenotype

The mitotic cell cycle transition by which a cell in G2 commits to M phase. The process begins when the kinase activity of M cyclin/CDK complex reaches a threshold high enough for the cell cycle to proceed. This is accomplished by activating a positive feedback loop that results in the accumulation of unphosphorylated and active M cyclin/CDK complex.

Genes annotated directly (2):
- cdc2 (cyclin-dependent protein kinase Cdk1/Cdc2): involved in, IMP PMID:2665944; IMP PMID:7254352; IBA
- cut12 (protein Cut12): involved in, EXP PMID:12815070

Genes annotated directly: involved in, IBA (8):
- nnk1 (serine/threonine protein kinase Nnk1)
- cdr1 (serine/threonine protein kinase (NIM1 family) Cdr1/Nim1)
- csk1 (cyclin-dependent kinase-activating kinase Csk1)
- ksp1 (serine/threonine protein kinase Ksp1)
- fin1 (NIMA-like serine/threonine protein kinase Fin1)
- ppk24 (serine/threonine protein kinase Ppk24)
- cdc25 (protein tyrosine phosphatase Cdc25)
- pat1 (serine/threonine protein kinase Ran1/Pat1)

Identifier: GO:0000086
Synonyms: mitotic G2/M transition
Parent terms: is a mitotic cell cycle phase transition; is a cell cycle G2/M phase transition
